Blepharospasm
Homo sapiens, Harmonizome dataset DisGeNET Gene-Disease Associations

A focal dystonia that is characterized by the involuntary, forcible contraction of the muscles controlling eye blinks. (Human Disease Ontology, DOID_529)

Link: https://www.disgenet.org/browser/0/1/0/C0005747
Set type: disease
Association: gene-disease associations curated from genetic association studies
Measurement: genetic association by data aggregation from genome-wide association and other genetic association studies

Genes (43):
- AARS1 (alanyl-tRNA synthetase 1)
- ADRA2B (adrenoceptor alpha 2B)
- ANO3 (anoctamin 3)
- ARSG (arylsulfatase G)
- ATN1 (atrophin 1)
- ATP13A2 (ATPase cation transporting 13A2)
- BDNF (brain derived neurotrophic factor)
- CACNA1A (calcium voltage-gated channel subunit alpha1 A)
- CHN1 (chimerin 1)
- CIT (citron rho-interacting serine/threonine kinase)
- COL25A1 (collagen type XXV alpha 1 chain)
- CP (ceruloplasmin)
- DRD5 (dopamine receptor D5)
- FGFR2 (fibroblast growth factor receptor 2)
- FGFR3 (fibroblast growth factor receptor 3)
- FTL (ferritin light chain)
- GNA14 (G protein subunit alpha 14)
- HPCA (hippocalcin)
- HS1BP3 (HCLS1 binding protein 3)
- HSPG2 (heparan sulfate proteoglycan 2)
- IFNA1 (interferon alpha 1)
- IFNA13 (interferon alpha 13)
- KCTD17 (potassium channel tetramerization domain containing 17)
- LRP2 (LDL receptor related protein 2)
- MAFB (MAF bZIP transcription factor B)
- MAPT (microtubule associated protein tau)
- MCF2L (MCF.2 cell line derived transforming sequence like)
- NMS (neuromedin S)
- OPN4 (opsin 4)
- PANK2 (pantothenate kinase 2)
- POLR1C (RNA polymerase I and III subunit C)
- POLR1D (RNA polymerase I and III subunit D)
- REEP4 (receptor accessory protein 4)
- SCN4A (sodium voltage-gated channel alpha subunit 4)
- SLC6A3 (solute carrier family 6 member 3)
- SYNGAP1 (synaptic Ras GTPase activating protein 1)
- TAF1 (TATA-box binding protein associated factor 1)
- TBP (TATA-box binding protein)
- TCOF1 (treacle ribosome biogenesis factor 1)
- THAP1 (THAP domain containing 1)
- TOR1A (torsin family 1 member A)
- TUBB4A (tubulin beta 4A class IVa)
- TWIST1 (twist family bHLH transcription factor 1)
